GO term: regulation of mRNA catabolic process
Species: Schizosaccharomyces pombe
Database: Gene Ontology annotations
Description: Any process that modulates the rate, frequency, or extent of a mRNA catabolic process, the chemical reactions and pathways resulting in the breakdown of RNA, ribonucleic acid, one of the two main type of nucleic acid, consisting of a long, unbranched macromolecule formed from ribonucleotides joined in 3',5'-phosphodiester linkage.
Identifier: GO:0061013
Parent terms: is a regulation of catabolic process; is a regulation of gene expression; is a regulation of mRNA metabolic process
Regulates: regulates mRNA catabolic process
Child terms with annotated genes: regulation of mRNA stability (60); regulation of nuclear-transcribed mRNA poly(A) tail shortening (4); positive regulation of mRNA catabolic process (51); regulation of nuclear mRNA surveillance of meiosis-specific transcripts (2); negative regulation of mRNA catabolic process (9)
Aspect: biological process
Evidence codes: ISO sequence orthology

Genes annotated directly (1):
- mde7 (RNA-binding protein Mde7): involved in, ISO

Further genes annotated to more specific terms (61):
rcd1, mmi1, sck1, ppk26, pan3, upf1, csx1, mpf2, rrp42, not1, puf4, ski2, cid13, rrp40, mpf1, rrp41, caf1, puf3, pdc2, zfs1, rrp4, not2, atp25, mkt1, SPOM_SPBC9B6.11C,
csl4, nab2, not11, rrp46, rrp43, rrp45, mot2, dcp2, puf2, ste13, lsm1, not3, cid1, ksg1, vgl1, nhm1, rrp6, cid11, pabp, dcp1, tor2, sup35, pan2, puf5, rnc1,
ccr4, cid16, dis3, mtr3, puf1, upf2, crp79, edc1, dis32, vts1, cti1
